Gene set: cyp2d6
Organism: Homo sapiens
Source: Harmonizome dataset GeneRIF Biological Term Annotations
Set type: biological term
Association: gene-biological term associations from literature-supported statements describing functions of genes
Measurement: association by literature curation
cytochrome P450, family 2, subfamily D, polypeptide 6. This gene encodes a member of the cytochrome P450 superfamily of enzymes. The cytochrome P450 proteins are monooxygenases which catalyze many reactions involved in drug metabolism and synthesis of cholesterol, steroids and other lipids. This protein localizes to the endoplasmic reticulum and is known to metabolize as many as 25% of commonly prescribed drugs. Its substrates include antidepressants, antipsychotics, analgesics and antitussives, beta adrenergic blocking agents, antiarrythmics and antiemetics. The gene is highly polymorphic in the human population; certain alleles result in the poor metabolizer phenotype, characterized by a decreased ability to metabolize the enzyme's substrates. Some individuals with the poor metabolizer phenotype have no functional protein since they carry 2 null alleles whereas in other individuals the gene is absent. This gene can vary in copy number and individuals with the ultrarapid metabolizer phenotype can have 3 or more active copies of the gene. Alternatively spliced transcript variants encoding different isoforms have been found for this gene. [provided by RefSeq, Jul 2014] (NCBI Entrez Gene Database, 1565)

Genes (39):
ABCB1, ABCC11, ADRB1, APOE, BHLHE41, CEBPA, COMT, CYP1A1, CYP1A2, CYP2A6, CYP2B6, CYP2C19, CYP2C9, CYP2D6, CYP2E1, CYP3A4, CYP3A5, DRD2, GSTM1, GSTO2, GSTP1, GSTT1, HFE, HNF4A, HOXB13,
HTR2A, HTR2C, IL17RB, KLF9, NAT1, NAT2, NR0B2, PON1, POR, SULT1A1, UGT1A1, UGT2B4, UGT2B7, XDH
